Organism: Homo sapiens
Source: Enrichr library lncHUB lncRNA Co-Expression
Set type: genes whose expression correlates most with the named gene across public RNA-seq samples
Resource: https://amp.pharm.mssm.edu/lnchub/

Genes (100):
ABCC9, ABL1, ADD1, AFAP1, AKAP11, APC, ARHGAP31, ATP2B4, ATXN1, BMPR2, C3orf70, CACNA1C, CALD1, CCSER2, CHRM2, CPED1, DACT3, DCHS1, DDR2, DIP2C, DIXDC1, DNAAF9, DPP8, EML1, FAM168B,
FBXL22, FBXO30, FER, FERMT2, FILIP1, FLNA, FLNC, FOXN3, FOXO3B, FYCO1, GAB1, HCFC2, IGSF9B, IRAG1, ITSN1, KANK2, KATNAL1, KCNMA1, KIDINS220, LAMA4, LMOD1, LPP, MAP3K20, MAP4, MARF1,
MPDZ, MPRIP, MRGPRF, MSRB3, MYH11, NACC2, NDE1, NEGR1, NEXN, PAFAH1B1, PALLD, PARVA, PDLIM3, PDZRN3, PEAK1, PIP5K1C, PJA2, PPP1R12A, PPP1R12B, PRICKLE2, PRKG1, PRUNE2, PTPN11, RABGAP1, RBFOX2,
RBSN, RTL6, SBF2, SETBP1, SHISAL1, SLMAP, SORBS1, STARD13, STON1, STON1-GTF2A1L, SVIL, SYNM, SYNPO2, TACC1, TACR2, TEAD1, TGFB1I1, TNS1, TOR1AIP1, TTLL11, VCL, WDFY3, ZCCHC24, ZEB1, ZFP91-CNTF

Gene set: PRICKLE2-AS1
